Organism: Homo sapiens
Source: miEAA, NPInter precursor

microRNAs (2):
- hsa-mir-181c
- hsa-mir-181d

microRNA set: RP11-75N4.2
